Gene set: PMC8713783-pnas.2113178118.sd02.xlsx-DN genes-L4
Species: Homo sapiens
Database: Enrichr library Rummagene signatures
Study: PMC8713783
Set type: gene sets mined from supplementary tables of open-access papers
Resource: https://rummagene.com/

Labelled down (27):
- SH3RF3 (SH3 domain containing ring finger 3)
- NIPBL (NIPBL cohesin loading factor)
- CREBBP (CREB binding lysine acetyltransferase)
- RANBP17 (RAN binding protein 17)
- STAG1 (STAG1 cohesin complex component)
- PCDH11X (protocadherin 11 X-linked)
- CACNA2D3 (calcium voltage-gated channel auxiliary subunit alpha2delta 3)
- PRUNE2 (prune homolog 2 with BCH domain)
- HMGN1 (high mobility group nucleosome binding domain 1)
- CNTNAP5 (contactin associated protein family member 5)
- UBR1 (ubiquitin protein ligase E3 component n-recognin 1)
- SNX5 (sorting nexin 5)
- PCDH11Y (protocadherin 11 Y-linked)
- CTTNBP2 (cortactin binding protein 2)
- WWP1 (WW domain containing E3 ubiquitin protein ligase 1)
- AHI1 (Abelson helper integration site 1)
- REEP3 (receptor accessory protein 3)
- STXBP1 (syntaxin binding protein 1)
- TRIO (trio Rho guanine nucleotide exchange factor)
- PHF3 (PHD finger protein 3)
- ST7 (suppression of tumorigenicity 7)
- CNR1 (cannabinoid receptor 1)
- SMC1A (structural maintenance of chromosomes 1A)
- NDUFA5 (NADH:ubiquinone oxidoreductase subunit A5)
- ACTN4 (actinin alpha 4)
- CUX1 (cut like homeobox 1)
- ARHGAP5 (Rho GTPase activating protein 5)
